Organism: Homo sapiens
Source: miEAA, miRPathDB GO Biological process mature

microRNAs (1):
- hsa-miR-193b-3p

microRNA set: positive regulation of single strand break repair
